Organism: Mus musculus
Source: miEAA, miRPathDB GO Biological process mature

microRNAs (2):
- mmu-miR-344-3p
- mmu-miR-344c-3p

microRNA set: protein maturation
